Organism: Mus musculus
Source: Alliance of Genome Resources disease annotations
Evidence codes: IEA electronic annotation

Associated genes (2):
- Cep290 (centrosomal protein 290): implicated via orthology, IEA based on CEP290 (Hsa)
- Tmem67 (transmembrane protein 67): implicated via orthology, IEA based on TMEM67 (Hsa)

Disease: Bardet-Biedl syndrome 14
A Bardet-Biedl syndrome that has material basis in homozygous mutation in the CEP290 gene on chromosome 12q21.
Identifier: DOID:0110136
Synonyms: BBS14
Parent terms: is a Bardet-Biedl syndrome
